# Post-translational protein phosphorylation

Organism: Homo sapiens
Source: miEAA, miRPathDB Reactome mature

microRNAs (10):
- hsa-miR-124-3p
- hsa-miR-127-5p
- hsa-miR-152-3p
- hsa-miR-29b-3p
- hsa-miR-3928-5p
- hsa-miR-4479
- hsa-miR-451a
- hsa-miR-5705
- hsa-miR-6806-3p
- hsa-miR-7110-5p
